Organism: Homo sapiens
Source: Harmonizome dataset ENCODE Transcription Factor Binding Site Profiles (part 2 of 2)
Set type: transcription factor binding site profile
Association: gene-transcription factor binding site profile associations by binding of transcription factor near transcription start site of gene in cell line
Measurement: transcription factor DNA-binding by ChIP-seq

Genes, continued:
H2AC21, EPHA1, PXK, RALGDS, CDC34, HOXB6, MRPL34, NMT2, CCNL2, IRX6, ANKRD19P, PI4K2B, ELF5, TMEM121B, RFT1, PCGF1, ZEB2-AS1, PON3, MYCL, FOXA3, BATF2, MICAL1, SNX17, RABEP1, CCR10,
COIL, H2AC20, PHTF2, BICD1, ACAD10, C8G, LMO1, TBX21, CRIP1, TTC13, LARP7, B4GALNT1, MYO1B, SUSD2, FAXC, WNT7B, ALG1L1P, IFNL2, SMTNL2, CREB1, ACYP2, ANKRD6, PIM2, MT1DP, EPHB3,
RBPJL, CRACR2A, USP53, SLC16A14, KCNJ8, CIROZ, ZNF439, MIR759, CARS1, RAB3A, TPBG, MIR1247, SHROOM1, CPNE4, TNFRSF18, ARMCX5, CCDC63, ZFP42, MKNK2, FMC1, HBP1, ZNF280A, ZZZ3, ALG8, NUDT18,
PAQR4, NME4, SMYD5, SLC35F2, RHOG, MTOR, MIR4291, CSMD3, RAB1B, MRPL46, LOC729970, TLR6, PER2, PCOTH, PLEC, DYNC1LI2, POLR2J3, YBX3, BOD1, TIPARP-AS1, C1GALT1, TUBA4B, LCN10, CHLSN, STIP1,
RNFT2, CTU1, RGS4, DZIP3, MIR4254, HTR3B, CTR9, TOX, TLE5, BCL11A, OSCP1, PIEZO1, SACK1H, CASC2, BICDL3P, CPE, RPL41, TRIM65, SF3A2, DNAJC22, PGLYRP1, IRF9, LOC285740, ZNF814, LINC02716,
DNAJB2, PIGL, EPB41L4A-AS1, ABHD8, KIF26B, FABP5, HSD17B10, SNAR-H, LRWD1, RASGEF1B, AJM1, KLHDC10, NUDT3, ACOT13, MIR4652, EIF2B5, FASTKD4, DTWD2, R3HCC1, PSMD8, RERG, LINC01963, IL18, LOC100505549, KLHL7,
SLC35E4, TAF10, DOCK8, SNRPE, TGFB3, PPIL4, KCNS3, RPS19, ZNF607, KRI1, ZNF613, MZT2B, SH3RF3, NDUFAF6, ZNHIT2, ZNF541, NCKIPSD, BRD8, PPP1R3B, PIP5K1C, ZNF543, GPR156, NIT1, CLTB, USP27X,
ZFTA, MOB3A, ATXN7L1, ADAMTSL5, DYNLL2, HPCA, ARMC12, GPCPD1, RNU5D-1, SLC6A9, ABTB2, DHRS4L1, SCRN2, PRPF40A, VBP1, BTG1, RAMP1, POP7, NOP10, SIRT5, GLIPR1L1, CFAP157, DUSP16, UQCRB, MIPEP,
IFI35, EXOC2, UBE2E3, FAM78B, LOC728084, CYC1, SFXN5, ANKRD36, SCAF11, CPNE2, DOCK6, JAG1, PMPCB, SPRYD7, SNAR-G2, ZNF777, DUSP7, CAPN1, DDX23, NAPA, NCBP2, PRDM5, MIR3128, SEPHS2, IRGM,
SLC52A3, JRK, EIF1, HIGD1C, PRR7, PPOX, ADORA2B, MROH8, MARCKS, CLCN2, KREMEN2, OC90, SLC27A6, GAS1, PLXNA2, LINC01588, SH3RF1, MIR1281, SUPT7L, NT5DC1, CGRRF1, USP32, ZNRF2, PRPF38A, IFT25,
RAD21L1, MRPS30, CXCL3, MORN5, ANKRD13B, PRSS21, PIK3R2, ZNF511, CCDC144CP, GRK5, OR2A25, NEK1, MAFB, HARBI1, RCAN2, STT3B, KMT2E, FIMP1, CATSPERZ, BBS12, MAGI1, CC2D1B, RAD51L3-RFFL, ADSS2, CXCR1,
UGT1A5, RTN4RL1, TEX19, TMC4, DLG4, NEU1, MITD1, POLR2B, NDUFB11, SLC35B2, PLEKHG4, GIPC3, LOC100507140, PLK2, MTMR6, ALCAM, POPDC3, POC1A, CKLF, DAGLB, PLAUR, OSBPL3, KIAA1328, GALK1, YY1,
PSD3, CYB5D1, MYO15B, EHD4, INSYN2B, GASK1B, MOB3B, ANKS6, DOP1A, CD300LB, EIF3J, IL27RA, LOC439994, MBD5, TDRD5, GFER, GALNT14, INIP, CHP1, RAB13, LOC100505658, CALHM2, SEC14L5, MINPP1, SNORD36A,
LOC100130950, PSMB7, RHCG, NOA1, TMEM213, ZNF438, B3GAT2, PSMF1, POFUT4, DNAAF9, RPRM, TMC5, ACKR3, BTBD18, LRRC41, KITLG, MIR3130-1, GREB1, ORC1, DNPH1, ELK4, ARID2, RBM19, SNRPD2, RAB33B,
NRBF2, POLG2, MACF1, CYTL1, HNRNPH3, TCF12, IGFLR1, EPHB4, PMS2P4, USP15, HSP90AB1, PPP2R5E, SPATA2L, MEGF11, ZC3H7B, KCNK13, ADCY4, SLC25A4, PDE4A, MIR4500HG, OR51I2, DMAC2L, TBC1D10A, LRRC42, TPST1,
ARL8B, MTFR1L, ZEB2, KLC3, MAPK1IP1L, PSMC3IP, FAM225A, DDX20, CCDC43, MADCAM1, ZRANB2, STIM2, SLC35F3, STAG2, DGKD, FBXO6, RNF146, BEST4, HNRNPDL, ADCK5, WHRN, CAPNS1, CBL, SAXO5, ZNF212,
ROBO3, DCLK3, CASKIN2, GPRASP2, RASIP1, ODR4, AGBL3, F2R, ZNF417, ZNF221, PELO, MIR3651, ZXDC, AP1S3, MIR4514, PDZD9, INE1, GREB1L, PRR5, NCCRP1, TMBIM6, NKAIN2, OR2A14, PAK6, SFTPA2,
SLC7A2, RPL5, HAS3, LDHC, NEK8, CLDN4, NFIL3, NOL3, PCDHGB2, LOC729966, ZNF594, GSE1, USP16, SLC33A2, MARK2, LOC100133461, FBXO41, MIR3939, SUFU, ARHGAP42, DDX50, TEN1-CDK3, MAPK1, GRWD1, ADAM11,
MRGPRG, PCDHA2, CARMIL1, LINC03040, MIR663A, ST13P4, ELL, TMEM74B, GADD45B, PRKAA1, MIR193A, LINC00254, PTMS, SERINC3, IL12A, USP42, CREBRF, F10, ANK3, SAT1, TRAF2, EIF2S1, MIF4GD, EFNA4, CMSS1,
POLR2H, PARM1, RNF216, LPAR1, CEMP1, PEG10, SPHK1, CLEC11A, N4BP2, MIR26A1, SQSTM1, GPATCH4, CSHL1, TFAM, PLCE1, IFI27L2, NAA20, BAHCC1, CYP3A7, BRPF3, LRRC4C, MATCAP1, ARG2, CDKN3, MIR202,
TSSC4, TAFA2, ZNF20, PRKAB2, GFM1, HIPK3, RNF207, TCTN3, SLC26A5, SCARF2, FAM131C, MYH16, CRIM1, MIR3913-2, PSMG2, DET1, SPG11, DENND4B, ANKRD63, REXO1, ISG15, IDE, CCER1, HOXC5, ZBED11,
RUSC1-AS1, BOLA3, NT5C1A, UBA6, FCN3, ARMC5, MAGEA8, SPINK2, MCM9, ZEB1-AS1, IKBKB, LIN54, ZNF821, PFDN2, TNIP2, MAN2C1, IGF1R, ABCA2, AFTPH, DLX3, NSG2, XPO5, RPAP3, TMPO, LOC284294,
HPS6, C16orf95, SCO2, DEAF1, DMAC2, UBXN4, GLTP, IQCN, SNHG20, ARL1, IQGAP2, LOC285847, MPC1, ZHX2, SLC6A4, ATG16L1, IL27, KIF13A, RPL15, ALOXE3, PEX7, PRPS1, S100A1, SNORA24, RSF1,
BHLHE40, FUCA2, HOXC10, ZNF460, NPHP3-AS1, CORO1C, MIR3684, LINC00273, NRGN, MCF2L, TWSG1, SPR, MANEAL, SRD5A3, KLRC4-KLRK1, NEMF, COMMD5, PARP3, INHBE, HAPSTR1, A2ML1, CCDC88C, SUN5, SRP54, IL17D,
ABCA1, MIR148B, LGALS3BP, SLC9A7, ZNF702P, TMEM185B, SLC44A3, CFL1, EXOC5, VPS36, GTF3A, SNX15, DGAT1, SLC9A1, ZNF525, TBC1D25, TREML4, UQCR11, LSM4, PRMT3, DCAF13, TRIM47, ACTL6A, CHAC2, NRG2,
TREH, RPAP2, CDH22, LOC100630923, FAM167A, SNORA71D, PNPLA2, TLR3, FGFR1, BDP1, TAF1C, DESI1, FBXW5, RPGR, FSD1L, TMEM144, BANP, CTSA, IGSF9, PKHD1, NLRP8, SEC13, CYB5R4, MC1R, SQOR,
LCOR, ACOT11, SLC25A37, TMEM92, EEF2K, SLC35A5, HIF1AN, PGCKA1, TRMT112, CHUK, BICRAL, SLC19A1, ASAP1-IT1, RPP25L, SLAIN2, ANKRD20A3P, XDH, FLJ25758, PLCB3, IFNW1, METTL21A, SGCE, ANKLE2, CDC27, MRPL38,
MED11, VIM, DSN1, CNTFR, IRAK1BP1, FAM225B, DNAJA2, SNX19, FKBP7, LOC729609, TIMM8B, DIRC3, MIR3913-1, ZFYVE9, KIAA1549L, MBLAC2, PMVK, ZNF169, HDHD5, GRN, UBE2W, PLEKHJ1, SPATA31E1, CMTM8, DCLRE1B,
CGB2, PCDHB3, ZNF503-AS1, TCEA2, NDE1, SGTA, GPR55, THAP8, ITGB8, ARL6IP1, HSD17B4, GPR137C, HNF1A-AS1, AXIN2, MYLIP, STAG1, MAP3K15, OR7E91P, GSR, WNT2B, LAMC3, MIR4740, UBE2Q2P1, HEATR3, PAFAH1B2,
PCDHAC1, SUN1, ENTPD6, CPSF1, INKA2, JADE1, NFKB2, PCM1, GPR108, RAD54B, AGAP2, PCDHB7, IMMT, LIG3, PRMT2IP, MEAK7, NDUFC1, DENND3, CFAP418, FSCN2, PRPSAP1, ABHD14A, SYS1, CNNM2, FAAH2,
STX11, PAF1, INPP5F, ARL4A, EPB41L4B, CEACAM1, FLT3LG, TMEM51, GALT, THAP11, FA2H, COL21A1, PCDHGB7, APBA3, LMOD3, MEPE, FAM8A1, SDF2L1, PKN3, LRRK1, GRPR, LOC284080, PPP4R3B, MESP2, PYCR3,
CFAP299, VAV1, PATL1, ISLR2, RAB6A, MIR760, MIR769, CDC42SE2, CLSPN, LOC100505666, GDPD5, SEC31B, ELL3, ATP12A, CDH24, MIR19A, ELN, ACY1, RCOR1, ODAD3, SH3KBP1, SIK1, LINC01148, PELI3, TUBA1B,
OLFML3, SLC10A2, SRF, LANCL3, ANGPTL5, RBFA, CKB, PTDSS2, TRAPPC12, RALGAPB, TNFAIP8L2-SCNM1, WASF1, NHEJ1, CD55, CDKN2B, HYAL2, PABPC1L, EIF5, RABGGTA, MYCBP2, IRGQ, ADSL, P3H2, CREM, DEK,
SH3BGRL3, ARL15, INKA1, C1orf220, SLC25A32, LHB, PRSS35, LOC100507501, FIG4, CD163, PRR23B, ZNF768, PRKAB1, GSTP1, RBM4B, NOM1, NLE1, RND2, ZNF674, PHACTR4, APBA2, C1orf210, ELOVL7, PSMD9, KLKP1,
SPEF2, ARHGEF2, CMPK2, RRH, SETD2, FSCN1, ACVR1C, SUGT1, ANKRD30BL, STX8, SEMA6A, MIR4761, C10orf95, FCGBP, WWOX, GCFC2, CFAP251, HBEGF, SEMA4C, PINX1, ELAPOR1, PTP4A2, CACNA1H, JKAMP, ADGRE2,
SULT4A1, FTCDNL1, ITLN1, KRTCAP2, TDRD3, GMPR, FGD6, YBX2, DYRK2, SNAR-I, DCTPP1, C20orf203, GPN3, HSD17B1, GPHN, ALDH7A1, CDC40, TMEM106A, ITGB3, FAM241B, ZDHHC5, VNN1, POLR3B, ABCC10, BNIP2,
CEP57L1, ZNF322, MON1A, MRPL41, CA2, TMEM82, GP2, AP5S1, FBXO4, ANKRD18A, EIF1B, GMFB, ZC3HAV1, ZC3H12A, RCOR3, NUDT17, VEZF1, CLCN3, CENPM, PHKA2, TDRD7, HLA-DRB6, MMAA, HNRNPH1, EPX,
KCTD14, PRKAG1, USO1, IPO9, PDGFD, NHLRC1, MTERF1, PDSS2, RPS3A, TAF7, LOC100133920, CAPZA2, FAS-AS1, ANKRD9, COX11, LYRM4, POLR3H, FAS, ZNF620, PRELID1, MIR1245A, POLR3A, ATP5MC3, UBFD1, CENPS-CORT,
TBC1D9, CENATAC, PGLYRP2, ZNF180, SLC6A6, ZNF341, ACTA2, CRYBB2P1, MIRLET7I, CNN3, CYB561, THRAP3, DNAJA4, UBALD1, PARP16, CFAP52, ERP27, STX2, CRK, CEP95, METAP1, SLC9A8, OGFR, C3orf36, ARTN,
ZNF250, TUBBP5, ARK2N, POU2F2, CCDC69, EXOSC2, SBDSP1, MSL3, DCUN1D2, CCNE2, TTPAL, SLC25A23, NUDT8, CUX2, HYCC2, SLC1A4, KCNJ2, CEMIP, NDUFS7, ODAD4, SMARCD1, TLR10, ATP6V0E1, OMP, MAPKAPK3,
SNORD83A, LOC440028, PPP1R9B, GH1, HIP1R, FOXH1, PLEKHG2, PIGO, CFAP20, COPZ1, MYO1D, MAP3K6, GHITM, FGFRL1, MRPL17, PSORS1C2, ZSWIM7, SDHA, PRCD, MIR548A2, MTIF3, KIAA1549, LIN7B, MIR630, MIR4724,
SFXN3, TOMM20L, LZTS2, LKAAEAR1, SCGB2A2, MS4A6E, MRPL30, COX8C, HCRT, SNX16, RAB5IF, GNAS, NGRN, ZFC3H1, ATP6V1G2, RGMA, SIPA1, TMEM192, PCBP2, ZNF559, SLTM, SNHG11, RAX, MOSPD3, SMPDL3A,
MAP1LC3C, OTULINL, LOC100505978, MCTP1, MIR4531, PCDHGA6, SLC18A1, ACBD6, MDC1, SSBP1, GCLM, LTBP4, KCTD12, CTCF, IKBKE, PIK3R1, TMEM221, HAX1, FAM161B, TMED3, CDK3, CASTOR1, THAP2, LTBP1, APOA5,
CDON, ARSA, DDX11, AGO1, TRIM46, GFI1B, CDC7, NPFF, KLHL22, KCNJ11, CLIC6, ZNF767P, HDAC5, MUCL3, EP400, OR2C3, AOC2, BRD3OS, QPCTL, ZNF611, FAM167B, RHBDL3, LRP5L, LDAF1, TTLL3,
RNASE8, ALG10, HNRNPUL1, JUN, QTRT1, ZNF584, LIN9, LOC339593, FAM89B, SLIRP, MYO19, FAM66C, TRIM45, OIP5, SYCP2L, ABCD1, SEMA6B, PPIL6, SDF4, MTF2, PRIM2, MIR93, STPG1, STBD1, MIR142,
PTPN9, TMEM44, LATS2, TNFAIP3, SAMD4A, TBX3, MAN1A1, FGF2, SCGB1C1, CHD2, CPNE8, EFR3B, TASOR2, SLC25A30, GALNT18, TBC1D14, PRPH, FYB2, LRFN2, FCRL6, NKX2-1, DDX60, CDK18, SSTR5, RASSF5,
LRP4, ZW10, CLUL1, CADPS2, SLC50A1, MED12L, COBL, F11R, ZNF33A, MIR4739, PPFIBP2, SH3BP5L, FASN, UBE3D, BLOC1S5-TXNDC5, USP4, ENOPH1, NANOS2, LOC100132356, SLC18B1, SENP1, C2CD4A, PRPF4, NHSL3, EPHB6,
PPP2R2A, CD58, CSNK1G1, CDKN2A, DMKN, ETS2, NMB, CTBP2, FADS6, CACNA1S, SMIM45, HTR1E, RAD50, NDUFA8, STX16-NPEPL1, SUOX, ELL2, SH3BGR, POLM, CYP4V2, CAB39, RAB21, MYD88, RPL10A, CCDC148,
CYREN, IGF2, PRDM7, APRT, SDHC, H4C3, BACC1, TSEN54, LY6K, SPACDR, PATZ1, STYK1, ANKRD10, PAX5, TWF2, CHST2, SPAG8, CSRP2, MED22, DAGLA, HRK, ALKBH8, MAPK8IP1, GGPS1, IGBP1,
QSER1, BCRP2, SPEG, FGF1, MINDY1, GLIS2, TNIP3, MIR100HG, SCARNA11, POLR2C, DACT3, PCDHA4, ATP6V0D1, AURKAIP1, PPM1F, COPS5, LINC00235, MIR3158-2, ARL3, KIRREL1, HOXC4, MAZ, MIR3609, LIMCH1, LURAP1L,
PLSCR3, NUGGC, GPAT4, DENR, GRIN2A, MZT2A, GDPD2, TSPAN12, RPLP2, LPIN1, CDC20, CETN4P, GDPD3, ZDHHC22, MYOG, CPA1, LINC00466, CTTNBP2, E2F1, ADPGK, MEX3C, OR51M1, TSACC, P4HA2, AMZ1,
ZSCAN20, CDC73, CHRM1, RPS29, AFDN-DT, MORF4L1, MRPS7, FIS1, TINF2, ALAD, IFT22, NOD1, GCGR, ZNF503, MYCNOS, ITGA1, FKBP4, NAA15, SIAH2, CD24, GATA6, CRYZ, LINC00207, MRGPRG-AS1, ATP9A,
PLA2G4F, IGFBP6, RNF139, CELSR3, EVPL, BPTF, WIF1, BRMS1L, NAGS, SLCO3A1, NR4A1, LOC440117, MAP3K5, UBXN1, TMEM127, MED17, PSMD6, SOFU1, IFITM2, UBXN8, PCDHGB1, PENK, SNORD115-47, TP53I3, CD164,
LAMC2, MIR4472-2, ACBD5, CHAF1A, CT62, TRAPPC5, HNRNPU, ATP5F1D, GRAMD1C, LRCH1, MBD2, HOMER3, MRPL12, SDHAF2, GUSBP4, LOC100288181, PILRA, LOXHD1, UNC45A, MIR3158-1, DNASE1, PPIF, MFSD8, REXO2, SLC22A4,
ZMYM3, TIPE2, NEK5, BAIAP2L1, NPC1, FAM184A, ZNF346, FXR1, MYC, ELF3, TTC9B, GOPC, CCDC184, ZNF786, MCM3AP-AS1, WNT1, LOC727710, SYT12, CATSPERG, ZGPAT, LINC03033, EPS8L2, GRM8, SPRR2A, SAE1,
SPSB1, MIR646HG, EVI5L, TAF1B, SLC48A1, MIR24-1, USP1, SYTL2, ADAM9, RASGEF1A, CYRIB, CASKIN1, WNT8A, TRIB3, PHLDA2, TLR1, NSFL1C, MIR567, CCDC175, TUBD1, EML5, MCTS2, ITGA2, KIFC3, SRGAP3,
MIR3185, NKD1, MED14, SRPX, CHDH, CHMP4C, LRRC8C, ATP5MG, LOC100128076, IDUA, POLR3E, EPN3, FUT2BP, KHSRP, SLC30A5, ANP32B, CYB5A, BOLA3-DT, ZNF684, ELP6, TNFRSF12A, PRSS12, ARIH1, PRPF18, PRPF40B,
TRIM3, PBXIP1, SEPTIN7P2, BOD1L1, COL12A1, WNT9A, WSCD1, FLJ45513, GEMIN4, ZAR1L, PAN2, MIR4645, FAM161A, CCDC171, SLC25A18, CWC27, FOXD2, TENT5A, PRRT4, STEAP1, VDR, ITM2C, CCNI2, KLHL18, DUSP23,
HSF2, CSF1R, MIR3687-1, XKR8, SATB2, TRMO, CSK, MATN2, ALG10B, KIFC2, LOC100133286, H3-3A, ELOVL4, SRSF3, TBX1, BPNT1, GUK1, PKIG, MIER1, MIX23, PRRT1, BLVRB, TP53RK, IGFBP5, CEP126,
AIRIM, KRTAP5-5, P2RY1, INTS14, SCAI, CUTC, WDR90, PNPLA7, MATN1, TLCD1, NFATC4, APOO, ARMC10, RABAC1, HSPA2, ADIRF, ERCC5, TMEM255B, ITGAX, YTHDF1, CARMIL2, TMT1B, MIR4323, LGR6, MIR1237,
ANKRD2, TYW5, MIR181C, SLC25A1, THBS3, DRC8, MED13, CHST13, HOXC6, RETREG3, DICER1-AS1, CEBPD, PRSS33, NCKAP1, ISG20, PCNT, CES3, GGA3, C1QC, COX6A1, C19orf12, LRRC46, STK25, WDR18, COMMD7,
ZNF639, MAPK14, KLRC4, TMC7, NCALD, SLC68A1, NFASC, GPRC5B, DEF6, AGRN, UBE2L6, DYNLT2, NDUFA13, NSMCE4A, RPL13AP5, CAPN5, SNORD68, MRPS34, SLC7A6, FIBCD1, AP2A2, PALD1, PCCB, CKLF-CMTM1, GHR,
CXorf66, ARHGAP30, NIBAN2, FNTB, CCDC59, ADAMTSL2, CERCAM, PCDHB10, OTOR, COX20, ANXA2R, KLHL8, ARFGAP2, P4HA3, SNX33, LOC646938, PCBD2, GUSBP5, DEFB121, CDRT7, PIK3CA, SPATA24, NPPA-AS1, CARM1, MIR1225,
KCNIP2, SVIP, PSG7, FAM217B, MIR124-3, PIM1, RNF126, SIX5, CCDC144BP, IBA57, CTPS1, SWAP70, MRPS2, RIN1, RTP3, FANCF, TRAPPC14, NEO1, SEPT5-GP1BB, TM2D3, NOTUM, SLC9A4, PBLD, TM4SF20, RIF1,
ADGRB2, ALDH5A1, ERI2, SELENOM, PER3, WBP4, SLC25A44, GLUD2, TEX26, PDCD2, B3GLCT, CRABP2, FDX1, RPL32, TFAP2C, MRPL16, CMTM4, EGLN2, TELO2, PPA2, KLHL12, MEAF6, SDHD, PLCL1, DCTN1,
NME9, MAPK9, CCL27, PEDS1, TXNDC9, SCNN1G, CLTA, CDIPT, RGPD8, CEBPG, G3BP1, TMEM95, TYW1B, SRGAP1, LASP1, ZNF48, ASF1A, CDC42EP4, GOSR1, FBXO7, GABPB2, CENPB, NOPCHAP1, PNPO, KRT82,
ADGRG3, TLCD3B, CNOT12, ABCA15P, RPS4X, SEL1L3, LRAT, NEDD4, AQP6, KRTCAP3, DGKH, LOC100652770, NDUFB6, WNK1, LYL1, LOC100130417, TBC1D8, SLC39A8, MAN2A1, FATE1, SCNN1A, KIAA0513, CDC37, ITPR3, PSMA7,
LINC00574, STAMBP, GAA, CRBN, LRRC8C-DT, CLYBL, SLC39A1, GNAI1, ATF1, SNRPC, PRKCQ, CFAP276, ZNF576, PCDHA1, MIS18BP1, GLRA1, RBM17, TRIL, LRRC34, CCDC42, ADAM12, OGFOD3, RASL11A, TRIP6, TBC1D24,
RPL26, PSG2, NFIB, MIR101-1, MTNAP1, SEPTIN7, PTPRE, ATL3, DDX55, MIR1243, RPS6KA1, SOD3, DOCK5, PLAU, ZNF25, RASAL1, LOC154761, FEM1A, TSPAN5, AP3B1, TLN2, RILP, RPL10L, DPP3, TYW2,
SEMA5A, ZFY, ABI1, HACD3, TMEM200B, ATG16L2, SNORA71E, MIR638, JADE3, SMCP, NPPC, PRR14, CCPG1, DHX35, TM2D2, TMEM50B, CEMIP2, PLPP3, C1QBP, HSDL1, TOR2A, TRIM13, ADRB3, LGI4, MIR4678,
CGB7, ACAD11, RAB24, DAZAP2, RAN, SGMS1, LBX2, HTR1A, RFK, MYOM3, CREG2, TAS1R1, ZNF146, RPL18A, BBS2, LENEP, ALG3, TAF6L, UQCC4, MIR4738, UBR2, FRMD6-AS1, DHX8, CGB1, SLC39A13,
PPP1CA, GCHFR, AP3M2, GMIP, BACE2, CYP51A1, EPB41L4A, NDUFB9, CDK2AP1, MAML2, JMJD8, TMEM145, LOC100506474, TESK2, ACTL8, FAM47E-STBD1, ARSK, CUL5, NGFR, M6PR, DUSP1, STEAP3, ZNF761, CELF1, ALPL,
XYLB, ZNF185, KGD4, EIF3G, NME1, LINGO1, CD6, BOLL, NUP43, GGNBP1, GDPGP1, H2AZ1, PPL, MIR18A, LINC00482, RIPK4, IPO8, KIFBP, COL9A2, PTPRCAP, EPHA2, GALNT4, PLRG1, GPER1, MTHFD2,
TRRAP, PCDHGA9, IER3, MYLK4, PDS5A, ZHX1, KIT, STAM2, STMP1, MDP1, GRIK2, PGBD2, USP3, TXNRD2, ACHE, TMX4, SNAPC5, VNN3P, CDKN2A-AS1, MGC16025, TTF2, EML3, MTX1, LRRC58, IRS2,
TP53I11, NOP2, ARHGAP26, SNAR-D, RO60, CDK20, GP1BB, TBX6, VEZT, GPRIN1, ERP29, RGL2, GUSBP2, CIP2A, PFDN4, RIIAD1, HYAL3, PCNX1, SPO11, PYY, RGCC, CATSPERD, TPRA1, ITGA10, TRA2B,
PCDHGA10, LOC283335, EHD1, MASTL, C17orf75, ZNF480, MCM10, LINC02875, P3H3, RAPGEF3, SLC25A10, HIBADH, BICDL2, MIR1238, DDX46, PREP, SLC12A9, ARFRP1, FXYD5, FBXL8, SERTAD1, H6PD, HAS2, PPP5C, FANCM,
PCDHB15, FOXO1, SLC4A9, INTS10, NRP1, SH2D3A, PEX1, LXN, NME3, CREB5, STAU2, ANXA7, ZDHHC8, COL8A2, MARVELD2, KLC2, OMA1, INSIG2, STIM1, CHMP5, USB1, DEFB132, STX16, LOC150935, LOC100128164,
AASDHPPT, MIR4505, RPL32P3, ISCA2, TFE3, CHD1L, MPHOSPH6, RPP40, ZFP91-CNTF, GRIN2C, INPP1, EIF2B4, NEK7, SLC4A8, FIGLA, ORC2, PRICKLE3, CAV1, NBPF7P, KCTD15, ART1, ARPC5L, ZNF34, JUP, MIR1306,
POLDIP3, POMT2, KLF14, ICA1L, OSMR, PPP1R9A, IER3IP1, RAI1, ITFG2, PCDHA13, CORO2A, SSNA1, ANKRD18DP, HECW2, KDM1B, FGF7, CFAP58, MIR4712, CPED1, CPEB3, WDR45B, NFATC2, SMCO4, SH3GL3, UMODL1-AS1,
STRA8, CLDN9, ZNF544, MAFG-AS1, MGARP, DHTKD1, POMK, NR2F2, LRRC3, MIR937, LOC100505478, MIR614, MKS1, ADSS1, FAHD2A, ZSCAN2, ASGR1, PRKCZ, PAG1, RTL9, PPM1D, SERPINA7, DEPTOR, PARK7, ZMYM2,
RRS1, C1QL4, ZNF383, DDIT4, PPP6R2, RUBCN, PGPEP1, SLC35B1, IL13RA2, CLDN1, INPP5D, KIF26A, GPATCH2, TYW3, PRICKLE4, MS4A15, SPIDR, CD14, YAF2, TH, ABCC5, DEPDC1B, ZDHHC6, PTP4A1, MRPL23,
CDKN2B-AS1, TIMM22, RMDN1, CEBPB, COG8, FRK, SESN1, GNPTAB, SLC30A3, AQP7, CD1B, CPNE7, LAMB2, DNM1, CARD9, CCNT2, RABIF, GDPD1, HDDC3, WDFY3-AS2, PTPRK, VPS35L, CFAP410, METTL23, ERICH5,
KCNN4, ANTKMT, TRPT1, PXT1, INTS1, TIGD6, TMEM179B, DARS2, SLC9A5, THUMPD1, CNPY1, CDCA8, SMPD2, TRIO, ADCK1, DVL1, ZNF691, ZNF763, IL36B, SLC13A2, RPS15, ARHGEF12, SCN8A, DDOST, LOC100132111,
FADS1, LOC283731, ABHD18, OSTCP1, OTOP2, CASP8, CD209, HCN3, SLC25A17, IL9, STK3, MET, SBF1, ZNF783, ABT1, IL12B, CENPN, ZSCAN29, ADAMTS10, CYB5R1, HS1BP3, GALNT16, C12orf42, MRPL58, FGF19,
TGFB1I1, HAPLN3, SLC26A6, RASGRP2, POU2F3, PPRC1, ASF1B, SNORD139, ACCS, BAG3, PGAM1, VTI1A, WBP2, IDH1, SIGLECL1, CRB2, LOC100499194, TBC1D21, ZSCAN21, FFAR1, DYRK3, HEYL, HDAC10, DDAH2, ATP6V0A1,
PDZD4, LYN, VSTM2L, CMTM3, CNOT7, ZNF268, EIF4E, ZNF560, ZBTB42, S1PR2, ANKMY1, CC2D2B, SPSB2, POLR2D, AAMDC, MIR4436A, ZMYM5, RPS14, ABTB3, CCNDBP1, LOC256880, MIR1915HG, CCT7, TRIM62, TTC33,
CD8A, EP300, MIR184, TTC7B, CATIP, PPAT, AHSG, CACYBP, SNORD115-48, PADI6, LRP11, SOCS1, KMO, SEZ6L2, U2AF1, SNORD1C, RRAGA, RNF43, LMBR1, ZNF551, ASPHD1, CDX1, SNORD83B, TERC, EGFEM1P,
ADAMTSL4, MIR3620, THEM6, WSCD2, SUPT3H, RALGAPA1, SENP3, MIEN1, CCDC127, EMC9, UPF1, HPX, CALCB, TSLIG3C, PNMT, MRPS11, PDE9A, DDX18, HDAC3, PCDHA11, TSHR, ARMCX5-GPRASP2, FAM133B, DOCK3, HAO2,
ALDH1B1, SLC38A5, ALKBH4, SPRED1, TMEM102, KLK10, ANKRD20A5P, TPT1, RAVER2, CXCR5, PIGV, ZNF142, MRPL42, LRIF1, AFP, FXYD7, MIR1915, RBL1, HMGN3, TPGS2, ADM, AGPAT5, SMS, PRELP, LMBRD1,
NCR2, DCTN6, MAP7, MLLT10, CYP1B1, HOXB8, APOD, SLC25A38, KIF21A, HOOK2, LUC7L2, KBTBD3, C5orf15, UNC119, FAM171B, PTPRU, NCOA4, CISH, APOBEC3B, SERTAD2, CTDSPL, THBS1, ADORA1, SNORA17A, LCE1F,
ZNF491, CCZ1B, TEDC1, C9orf40, DENND1C, GLRA2, DHRS7, IPO13, LSR, NFKBIE, RFC2, VPS33A, MIR25, CHRNB1, TRPV2, AZIN1, ZNF503-AS2, TXNRD1, EPN1, NEURL1B, ZC4H2, EDN1, BICRA, SCARNA20, FAF1,
IFT46, ANO5, TESC, COX7B, EARS2, MICAL3, SERPIND1, LETM1, HDAC9, L3HYPDH, AQP3, LOC90784, TP53I13, PLBD2, OTX1, FBXO33, RNF39, RTN4RL2, TIMP2, IL1RAP, QRICH1, FES, BTN2A3P, CEP104, MAPK8IP3,
MARCHF3, NTHL1, ORC4, ZFAND4, C1QB, ECE2, TEN1, MIR3648-1, PLEKHG1, ADAMTS16, TEF, POC1B-GALNT4, THADA, CACNG7, COL22A1, LOC100289561, UBE2O, GJB4, TM7SF2, BLOC1S3, NKD2, SUDS3, KDELR3, STK4, WASL,
FNDC8, RDH5, ANKRD17, WWC1, MAGIX, LOC113230, COG2, NCEH1, SRRM4, YPEL5, ARL2-SNX15, SLC27A4, TTYH2, UBL7, CCDC124, TMEM114, PRKCH, SHBG, LPGAT1, PSMD13, NDUFAF3, SCG2, SNORA52, PRKCSH, CARINH,
NTSR1, NOXA1, EI24, FAM162A, TP53BP2, B4GALT4, PNPLA4, TAB1, LOC150776, MICAL2, LOC91450, HMGXB3, AK9, YARS2, ZNF808, ATP5MJ, ZNF251, CPNE3, MIR320B1, ZC3H7A, P2RY2, DPY19L1, NLRX1, NOB1, ARID5A,
MAT2A, TNFRSF10D, CAMK2D, SLC25A22, ARMH3, TATDN1, CLPB, LPA, TGFB1, FLJ42351, PDE5A, PAXIP1, KEL, GON7, FCHO2, PLXNB3, MAGED1, NEDD4L, MIR548W, PPY, BMP1, PPIB, MALL, TTC32, PLK1,
ARHGAP4, LINC02870, TMEM239, CR2, SRRM3, IKZF2, DZIP1L, CCDC87, NTAQ1, INTS15, RMI1, MRPL1, GPR142, GAMT, MYO7A, ADAM17, TFEB, DDX41, TLCD4-RWDD3, LCE3A, CYP27B1, RCOR2, EIF2S3, DHRS4, STAT6,
ABCE1, CTNNA3, UTP3, PCDH12, PPIL1, YLPM1, VTRNA1-2, MIR1252, LCN2, CILP, TUFM, KCND1, LOC642236, DENND6B, E2F3, ZPBP, AP4E1, SNHG5, TMOD4, TUBGCP5, SPRY1, WDR6, H19, RBPMS, POU2F1,
CNNM4, PAIP2, TSPAN33, MLLT1, ENOSF1, MINDY2, DIAPH1, HMSD, ELFN2, HEPACAM2, BASP1, TMEM116, SHC4, VCL, MIR4638, UBTD2, SECISBP2, MAP2, FBXO42, DDX21, PSG11, MIR4322, MUCL1, SNORA13, GAREM2,
PIGC, VPS13D, ZNF282, MACROH2A2, PRLHR, MIR3155B, SELL, ITLN2, LDLRAD4, ELOF1, BATF3, HSD17B14, H1-10-AS1, NRF1, RASD1, ABHD14B, ATP1B1, C10orf90, RNF224, PCDHGA11, TOMM22, HMGN2, HPCAL1, LPCAT3, PHKG1,
SH2D4B, NUDT15, ITGA6, ACRV1, ZFP91, PCDHGA8, KCNH1, MND1, LTBP2, C1RL-AS1, MSI1, MPND, AGFG1, GLIPR1L2, TPD52, NSUN4, CASP7, RELL2, SMIM3, CTTNBP2NL, SREK1IP1, CNPPD1, HELZ, POGK, ARHGAP12,
ATP8B2, RINT1, DNAAF1, SPAG1, SCAMP1, PANK2, PSRC1, MERTK, CEP152, ZBTB6, MYOF, OSGEPL1, DIP2B, RNF215, TRIM5, CCDC66, YKT6, DGKA, SLC17A5, USP47, INSL6, IRS1, ZNF319, UNKL, EPHX1,
PCDHA8, TOR4A, FRS2, CEACAM3, BLID, MIR4690, PDGFA, PRC1, P4HTM, ZNF775, HS3ST3B1, FAM216A, AVPI1, NWD1, MX2, PICK1, EOMES, GPX8, VWDE, RFPL3, OXT, RTCB, MIR3678, RPS6KB1, SLC37A4,
MYO18A, POLR1G, SPATA20, ANGPT2, ASNSD1, RBM45, S100A14, SPSB3, TRIM24, MIR2116, PDRG1, CLCF1, TADA2B, PLEKHA2, HES4, TNNI2, SPEF1, HTR7P1, POLD4, SNORA70, SULT1A2, RPL36, CNOT6L, TUBG1, GGT6,
LINC01621, RND3, MED4, STC2, C1RL, ST6GALNAC4, KDM7A, ORAI3, ANXA2P2, THOC6, SSU72, RBM10, FAM177B, CCDC137, APOB, LOC100288069, TBC1D16, NABP2, CHRND, MED25, HOXB5, SLFN5, TRPC7, ARL6IP6, LINC00226,
RET, WDR19, SHTN1, RSBN1L, ZNF554, FARS2, MAP6D1, PCGEM1, GTPBP10, ABCB8, FKBP5, TSPAN15, FMO4, HERC5, TPM4, LOC284837, IER2, ENTREP1, CDS2, PES1, LAPTM4B, VPS4A, TFIP11, WDR75, ABLIM3,
TGM2, TOPBP1, KHK, SELENOS

Gene list: CTCF_HCT116_hg19_4
